Organism: Homo sapiens
Source: Harmonizome
curated annotations of genes with biological processes

NPPB, NPR1 (positive regulation of renal sodium excretion; Any process that increases the amount of sodium excreted in urine over a unit of time. (Gene Ontology, GO_0035815))
NRP1, TAOK2 (basal dendrite development)
AGXT2 (L-alanine catabolic process, by transamination; The chemical reactions and pathways resulting in the breakdown of L-alanine by transamination. (Gene Ontology, GO_0019481))
SAAL1, TNF (regulation of synoviocyte proliferation)
GATA4, GATA6, MAML1, NKX2-5, NOTCH2 (atrioventricular node development; The process whose specific outcome is the progression of the atrioventricular (AV) node over time, from its formation to the mature structure. The AV node is part of the cardiac conduction system that controls the timing of ventricle contraction by receiving electrical signals from the sinoatrial (SA) node and relaying them to the His-Purkinje system. (Gene Ontology, GO_0003162))
ANLN (septin ring assembly; The aggregation, arrangement and bonding together of septins and associated proteins to form an organized structure resembling a ring at the cell cortex. (Gene Ontology, GO_0000921))
GARS1, KARS1 (diadenosine tetraphosphate biosynthetic process; The chemical reactions and pathways resulting in the formation of diadenosine tetraphosphate, a derivative of the nucleoside adenosine with four phosphate groups attached. (Gene Ontology, GO_0015966))
DDI2 (regulation of nucleoside transport; Any process that modulates the frequency, rate or extent of the directed movement of a nucleoside into, out of or within a cell, or between cells, by means of some agent such as a transporter or pore. (Gene Ontology, GO_0032242))
CENPE (microtubule plus-end directed mitotic chromosome migration)
BCL11A, DCC, KIAA0319, MGARP, ZNF296 (negative regulation of dendrite development; Any process that stops, prevents, or reduces the frequency, rate or extent of dendrite development. (Gene Ontology, GO_2000171))
HYAL3, STXBP1, ZP3 (regulation of acrosomal vesicle exocytosis; Any process that modulates the frequency, rate or extent of acrosomal vesicle exocytosis. (Gene Ontology, GO_2000367))
FARS2, FARSA, FARSB (phenylalanyl-tRNA aminoacylation; The process of coupling phenylalanine to phenylalanyl-tRNA, catalyzed by phenylalanyl-tRNA synthetase. In tRNA aminoacylation, the amino acid is first activated by linkage to AMP and then transferred to either the 2'- or the 3'-hydroxyl group of the 3'-adenosine residue of the tRNA. (Gene Ontology, GO_0006432))
PLA2G1B, PLA2R1 (positive regulation of podocyte apoptotic process)
DHDDS, DHRSX, NUS1, SRD5A3 (polyprenol biosynthetic process; The chemical reactions and pathways resulting in the formation of polyprenols, prenols with more than 4 isoprenoid residues, which may be all-trans, or a mixture of cis and trans. (Gene Ontology, GO_0016094))
MTAP, PPY (nicotinamide riboside catabolic process; The chemical reactions and pathways resulting in the breakdown of nicotinamide riboside, the product of the formation of a glycosidic bond between ribose and nicotinamide. (Gene Ontology, GO_0006738))
BCO2, RPE65 (zeaxanthin metabolic process)
EDNRB, NPPC, PAEP, WEE2 (negative regulation of cell maturation; Any process that stops, prevents or reduces the frequency, rate or extent of cell maturation. (Gene Ontology, GO_1903430))
DUT (dUTP catabolic process; The chemical reactions and pathways resulting in the breakdown of dUTP, deoxyuridine (5'-)triphosphate. (Gene Ontology, GO_0046081))
CDK1, DICER1, EGR2 (regulation of Schwann cell differentiation; Any process that modulates the frequency, rate or extent of Schwann cell differentiation. (Gene Ontology, GO_0014038))
AMTN, CFTR, ENAM, ODAPH, SLC4A2 (positive regulation of enamel mineralization)
BAIAP3, PTPRN, SNX19 (secretory granule maturation)
APP, DRD1, MTNR1A (mating behavior; The behavioral interactions between organisms for the purpose of mating, or sexual reproduction resulting in the formation of zygotes. (Gene Ontology, GO_0007617))
DHFR, GCH1, QDPR, ST20-MTHFS, TACR1 (pteridine-containing compound biosynthetic process; The chemical reactions and pathways resulting in the formation of any compound containing pteridine (pyrazino(2,3-dipyrimidine)), e.g. pteroic acid, xanthopterin and folic acid. (Gene Ontology, GO_0042559))
ADGRG6, EGR2, ERBB3, GPC1, NF1 (Schwann cell differentiation; The process in which a relatively unspecialized cell acquires the specialized features of a Schwann cell. Schwann cells are found in the peripheral nervous system, where they insulate neurons and axons, and regulate the environment in which neurons function. (Gene Ontology, GO_0014037))
ISL1, POU4F1, SEMA3A (sensory system development; The process whose specific outcome is the progression of a sensory system over time from its formation to the mature structure. (Gene Ontology, GO_0048880))
ARL13B, ATP6AP2, PTCH1 (neural tube patterning; The regionalization process that regulates the coordinated growth that establishes the non-random spatial arrangement of the neural tube. (Gene Ontology, GO_0021532))
ATPSCKMT, MID1IP1, NHEJ1, TMSB4X, XRCC4 (positive regulation of ligase activity; Any process that activates or increases the frequency, rate or extent of ligase activity, the catalysis of the ligation of two substances with concomitant breaking of a diphosphate linkage, usually in a nucleoside triphosphate. (Gene Ontology, GO_0051351))
OTUD3, OTUD6A, USP15, YOD1 (protein K27-linked deubiquitination; A protein deubiquitination process in which a K27-linked ubiquitin chain, i.e. a polymer of ubiquitin formed by linkages between lysine residues at position 27 of the ubiquitin monomers, is removed from a protein. (Gene Ontology, GO_1990167))
ZMYND10 (regulation of motile cilium assembly)
DCTPP1, ENPP1, ENPP3, ITPA, SMPDL3A (nucleoside triphosphate catabolic process; The chemical reactions and pathways resulting in the breakdown of a nucleoside triphosphate, a compound consisting of a nucleobase linked to a deoxyribose or ribose sugar esterified with triphosphate on the sugar. (Gene Ontology, GO_0009143))

Collection: GO Biological Process Annotations 2025
